Organism: Homo sapiens
Source: Harmonizome dataset CTD Gene-Chemical Interactions
Set type: chemical
Association: gene-chemical associations by manual literature curation
Measurement: association by literature curation

Genes (7):
- RAF1 (Raf-1 proto-oncogene, serine/threonine kinase)
- PCNA (proliferating cell nuclear antigen)
- HRAS (HRas proto-oncogene, GTPase)
- MAPK3 (mitogen-activated protein kinase 3)
- MAPK1 (mitogen-activated protein kinase 1)
- MAP3K1 (mitogen-activated protein kinase kinase kinase 1)
- ODC1 (ornithine decarboxylase 1)

Gene set: tocopheryloxybutyric acid
Link: http://ctdbase.org/detail.go?type=chem&acc=C113106
